# PMC7672319-mmc3.xlsx-Senescence MSigDB62-BIOCARTA TEL PATHWAY ETV6

Organism: Homo sapiens
Source: Enrichr library Rummagene transcription factors
Set type: gene sets mined from supplementary tables of open-access papers
Resource: https://rummagene.com/

Genes (18):
- PPP2CA (protein phosphatase 2 catalytic subunit alpha)
- PRKCA (protein kinase C alpha)
- HSP90AA1 (heat shock protein 90 alpha family class A member 1)
- EGFR (epidermal growth factor receptor)
- TERF1 (telomeric repeat binding factor 1)
- TP53 (tumor protein p53)
- IGF1R (insulin like growth factor 1 receptor)
- TNKS (tankyrase)
- BCL2 (BCL2 apoptosis regulator)
- XRCC6 (X-ray repair cross complementing 6)
- POLR2A (RNA polymerase II subunit A)
- KRAS (KRas proto-oncogene, GTPase)
- AKT1 (AKT serine/threonine kinase 1)
- HSP90AA4P (heat shock protein 90 alpha family class A member 4, pseudogene)
- TERT (telomerase reverse transcriptase)
- TEP1 (telomerase associated protein 1)
- XRCC5 (X-ray repair cross complementing 5)
- RB1 (RB transcriptional corepressor 1)

Study: PMC7672319
